Eif4a2
Mus musculus, miEAA, NPInter precursor

microRNAs (5):
mmu-mir-145a, mmu-mir-23a, mmu-mir-23b, mmu-mir-374b, mmu-mir-455
